Organism: Homo sapiens
Source: miEAA, NPInter precursor

microRNAs (1):
hsa-mir-222

microRNA set: p27(Kip1)
